Set: preribosome (GO:0030684)
Species: Saccharomyces cerevisiae
Database: YeastEnrichr library GO Cellular Component 2018
Set type: genes annotated to a Gene Ontology cellular component

Genes (182):
AFG2, ARB1, ARX1, BFR2, BMS1, BRX1, BUD20, BUD21, BUD22, CAF4, CBF5, CDC4, CGR1, CIC1, CMS1, CRM1, DBP10, DBP3, DBP5, DBP6, DBP8, DIM1, DIP2, DRS1, EBP2,
ECM1, ECM16, EFG1, EMG1, ENP1, ENP2, ERB1, ESF2, FCF1, FUN12, HAS1, HCA4, HMO1, IMP3, IMP4, IPI1, JJJ1, KRE33, KRI1, KRR1, LAS1, LCP5, LOC1, LTV1, MAK16,
MAK21, MEX67, MPP10, MRD1, MRT4, NAN1, NEW1, NIP7, NMD3, NOB1, NOC2, NOC3, NOC4, NOG1, NOG2, NOP1, NOP12, NOP13, NOP14, NOP15, NOP16, NOP19, NOP2, NOP4, NOP56,
NOP58, NOP6, NOP7, NOP9, NSA1, NSA2, NUG1, PNO1, PRP43, PUF6, PWP2, RCL1, REA1, REH1, REI1, RIO1, RIO2, RIX7, RLI1, RLP24, RLP7, ROK1, RPF1, RPF2, RPL12B,
RPL14B, RPL17A, RPL17B, RPL19B, RPL1B, RPL25, RPL27B, RPL28, RPL2A, RPL3, RPL34A, RPL35A, RPL35B, RPL37A, RPL37B, RPL7A, RPP0, RPS0A, RPS11A, RPS11B, RPS13, RPS14A, RPS14B, RPS16A, RPS1A,
RPS1B, RPS2, RPS3, RPS4A, RPS4B, RPS5, RPS6A, RPS6B, RPS7A, RPS7B, RPS8A, RPS8B, RPS9A, RPS9B, RRP1, RRP12, RRP15, RRP36, RRP5, RRP8, RRP9, RRS1, RSA3, SAS10, SDO1,
SLX9, SNU13, SOF1, SPB1, SPB4, SQS1, SQT1, SSF1, SSF2, TIF6, TSR1, UTP10, UTP11, UTP13, UTP14, UTP15, UTP18, UTP20, UTP21, UTP22, UTP23, UTP25, UTP30, UTP4, UTP5,
UTP6, UTP7, UTP8, UTP9, YBL028C, YTM1, YVH1
